Organism: Rattus norvegicus
Source: Gene Ontology annotations
Aspect: biological process
Evidence codes: IBA biological aspect of ancestor; IDA direct assay; IEA electronic annotation; IMP mutant phenotype; ISO sequence orthology; ISS sequence or structural similarity

Genes annotated directly (9):
- AABR07001519.1: involved in, IEA
- Arfip2 (ARF interacting protein 2): involved in, ISS; IEA; ISO
- Eif2s1 (eukaryotic translation initiation factor 2 subunit alpha): involved in, ISS; IEA; ISO
- Map1lc3b (microtubule-associated protein 1 light chain 3 beta): involved in, ISS; IBA; ISO
- Nipsnap3a (nipsnap homolog 3A (C. elegans)): involved in, IEA
- Nipsnap3b (nipsnap homolog 3B): involved in, IEA
- Phb2 (prohibitin 2): involved in, ISS; ISO
- Pink1 (PTEN induced kinase 1): involved in, IMP PMID:25154397; IEA; ISO
- Prkn (parkin RBR E3 ubiquitin protein ligase): acts upstream of or within, ISO | involved in, IDA PMID:20457763; IBA; IEA; ISO

Genes annotated directly: involved in, IBA; IEA; ISO (7):
- Nipsnap1 (nipsnap homolog 1)
- Sqstm1 (sequestosome 1)
- Ambra1 (autophagy and beclin 1 regulator 1)
- Atg4d (autophagy related 4D, cysteine peptidase)
- Bnip3 (BCL2 interacting protein 3)
- Atg14 (autophagy related 14)
- Becn1 (beclin 1)

Genes annotated directly: involved in, IBA; ISO (5):
Lrba, Ulk1, Atg4b, Atg13, Atg7

Genes annotated directly: involved in, IBA (12):
Atg5, Atg9a, Atg9b, Becn2, Gabarap, Gabarapl1, Gabarapl2, LOC134484162, Map1lc3a, Snx7, Ulk2, Ulk3

Genes annotated directly: involved in, ISO (5):
Abi2, Arhgap26, Clec16a, Ogt, Spata33

Genes annotated directly: involved in, IEA; ISO (5):
- Fundc1 (FUN14 domain containing 1)
- Nipsnap2 (nipsnap homolog 2)
- Rimoc1 (RAB7A interacting MON1-CCZ1 complex subunit 1)
- Ubxn6 (UBX domain protein 6)
- Vcp (valosin-containing protein)

Genes annotated directly: acts upstream of or within, ISO (4):
Gba1 Dram1 Retreg1 Bcl2l13

Further genes annotated to more specific terms (5):
Hdac6, Mfn2, Optn, Smurf1, Timm23

GO term: mitophagy
The selective autophagy process in which a mitochondrion is degraded by macroautophagy.
Identifier: GO:0000423
Synonyms: macromitophagy
Parent terms: is a autophagy of mitochondrion; is a macroautophagy
Child terms with annotated genes: type 2 mitophagy (6)
